Signature: StemCell_Singer07_25genes
Species: Homo sapiens
Database: GeneSigDB
Description: Table 1a. Overexpressed genes in well-differentiated liposarcoma compared with normal fat
Tissue: Stem Cell
Study organism: Human
Platform: affy_U133A
Source paper: PMID 17638873, Table1a1

Genes (17):
RRM2 TOP2A BRCA2 IRS4 RACGAP1 FOXD1 UBE2B RBL1 FUBP1 RAD1 RAD17 ZIC1 TYMS ARHGAP4 CDKN2A MDM2 CDK4
